Organism: Rattus norvegicus
Source: Reactome, Enrichment Map gene sets
Note: members projected from human orthologs

Genes (64):
- AABR07059877.1
- Alg5 (ALG5, dolichyl-phosphate beta-glucosyltransferase)
- Amdhd2 (amidohydrolase domain containing 2)
- Cmas (cytidine monophosphate N-acetylneuraminic acid synthetase)
- Ctsa (cathepsin A)
- Dhdds (dehydrodolichyl diphosphate synthase subunit)
- Dhrsx (dehydrogenase/reductase X-linked)
- Dolk (dolichol kinase)
- Dolpp1 (dolichyldiphosphatase 1)
- Dpm1 (dolichyl-phosphate mannosyltransferase subunit 1, catalytic)
- Dpm2 (dolichyl-phosphate mannosyltransferase subunit 2, regulatory)
- Dpm3 (dolichyl-phosphate mannosyltransferase subunit 3, regulatory)
- Fcsk (fucose kinase)
- Fpgt (fucose-1-phosphate guanylyltransferase)
- Fuom (fucose mutarotase)
- Gfpt1 (glutamine fructose-6-phosphate transaminase 1)
- Gfpt2 (glutamine-fructose-6-phosphate transaminase 2)
- Gfus (GDP-L-fucose synthase)
- Glb1 (galactosidase, beta 1)
- Gmds (GDP-mannose 4, 6-dehydratase)
- Gmppa (GDP-mannose pyrophosphorylase A)
- Gmppb (GDP-mannose pyrophosphorylase B)
- Gne (glucosamine (UDP-N-acetyl)-2-epimerase/N-acetylmannosamine kinase)
- Hk1 (hexokinase 1)
- Mpi (mannose phosphate isomerase)
- Mvd (mevalonate diphosphate decarboxylase)
- Nagk (N-acetylglucosamine kinase)
- Nanp (N-acetylneuraminic acid phosphatase)
- Nans (N-acetylneuraminate synthase)
- Neu1 (neuraminidase 1)
- Neu2 (neuraminidase 2)
- Neu3 (neuraminidase 3)
- Neu4 (neuraminidase 4)
- Npl (N-acetylneuraminate pyruvate lyase)
- Nudt14 (nudix hydrolase 14)
- Nus1 (NUS1 dehydrodolichyl diphosphate synthase subunit)
- Pgm3 (phosphoglucomutase 3)
- Pmm1 (phosphomannomutase 1)
- Pmm2 (phosphomannomutase 2)
- Renbp (renin binding protein)
- Slc35a1 (solute carrier family 35 member A1)
- Slc35c1 (solute carrier family 35 member C1)
- Srd5a3 (steroid 5 alpha-reductase 3)
- St3gal1 (ST3 beta-galactoside alpha-2,3-sialyltransferase 1)
- St3gal2 (ST3 beta-galactoside alpha-2,3-sialyltransferase 2)
- St3gal3 (ST3 beta-galactoside alpha-2,3-sialyltransferase 3)
- St3gal4 (ST3 beta-galactoside alpha-2,3-sialyltransferase 4)
- St3gal5 (ST3 beta-galactoside alpha-2,3-sialyltransferase 5)
- St3gal6 (ST3 beta-galactoside alpha-2,3-sialyltransferase 6)
- St6gal1 (ST6 beta-galactoside alpha-2,6-sialyltransferase 1)
- St6gal2 (ST6 beta-galactoside alpha-2,6-sialyltransferase 2)
- St6galnac1 (ST6 N-acetylgalactosaminide alpha-2,6-sialyltransferase 1)
- St6galnac2 (ST6 N-acetylgalactosaminide alpha-2,6-sialyltransferase 2)
- St6galnac3 (ST6 N-acetylgalactosaminide alpha-2,6-sialyltransferase 3)
- St6galnac4 (ST6 N-acetylgalactosaminide alpha-2,6-sialyltransferase 4)
- St6galnac5 (ST6 N-acetylgalactosaminide alpha-2,6-sialyltransferase 5)
- St6galnac6 (ST6 N-acetylgalactosaminide alpha-2,6-sialyltransferase 6)
- St8sia1 (ST8 alpha-N-acetyl-neuraminide alpha-2,8-sialyltransferase 1)
- St8sia2 (ST8 alpha-N-acetyl-neuraminide alpha-2,8-sialyltransferase 2)
- St8sia3 (ST8 alpha-N-acetyl-neuraminide alpha-2,8-sialyltransferase 3)
- St8sia4 (ST8 alpha-N-acetyl-neuraminide alpha-2,8-sialyltransferase 4)
- St8sia5 (ST8 alpha-N-acetyl-neuraminide alpha-2,8-sialyltransferase 5)
- St8sia6 (ST8 alpha-N-acetyl-neuraminide alpha-2,8-sialyltransferase 6)
- Uap1 (UDP-N-acetylglucosamine pyrophosphorylase 1)

Pathway: Synthesis of substrates in N-glycan biosythesis
Identifier: 10184501
